# PMC8656035-40001 2021 613 MOESM2 ESM.docx-46-ARNT ARNT

Organism: Homo sapiens
Source: Enrichr library Rummagene transcription factors
Set type: gene sets mined from supplementary tables of open-access papers
Resource: https://rummagene.com/

Genes (45):
GLMP ASH1L TPM3 MEX3A MUC1 PKLR SEMA6C LCE1C FCRL2 DENND4B GATAD2B TCHHL1 RGS4 BCAN OR6K3 SETDB1 DEDD GPATCH4 MEF2D ZNF687 ITLN2 HSD17B7 FCRL5 NIT1 PYHIN1
KHDC4 ISG20L2 CCDC190 FCRL3 BGLAP ADAMTS4 INSRR MNDA PYGO2 LCE1B ITLN1 LCE1E FCRL1 RFX5 TCHH PGLYRP4 MINDY1 FCRLA LMX1A NUF2

Study: PMC8656035
